Set: PMC4330385-supp Gkv024 nar-03005-x-2014-File010.pdf-23-MAPKAPK2 MAPKAPK2
Species: Homo sapiens
Database: Enrichr library Rummagene kinases
Study: PMC4330385
Set type: gene sets mined from supplementary tables of open-access papers
Resource: https://rummagene.com/

Genes (23):
CD46, CR1, CR1L, EPRS1, ESRRG, FCMR, GPATCH2, HLX, IL10, ITPKB, KCNH1, KCNK2, LBR, LPGAT1, PARP1, PIGR, PSEN2, PTPN14, RAB3GAP2, SUSD4, TMEM63A, TP53BP2, USH2A
